Organism: Mus musculus
Source: Alliance of Genome Resources curated wild-type expression
Aspect: anatomical structure

Genes expressed here (19):
- Sox5 (SRY (sex determining region Y)-box 5): (TS22, RNA in situ) PMID:19815519
- Sox9 (SRY (sex determining region Y)-box 9): (TS22, RNA in situ) PMID:19815519
- Rarg (retinoic acid receptor, gamma): (TS22, RNA in situ) PMID:2161730
- Bmp6 (bone morphogenetic protein 6): (TS22, RNA in situ) PMID:7589793
- Egr1 (early growth response 1): (TS22, RNA in situ) PMID:2351070
- Col1a1 (collagen, type I, alpha 1): (TS22, RNA in situ) PMID:11230154
- Esr1 (estrogen receptor 1 (alpha)): (TS22, immunohistochemistry) PMID:18513276
- Bmp7 (bone morphogenetic protein 7): (TS22, RNA in situ) PMID:7605753
- Fbln2 (fibulin 2): (TS22, RNA in situ) PMID:8850569
- Enpp2 (ectonucleotide pyrophosphatase/phosphodiesterase 2): (TS22, RNA in situ) PMID:10473125
- Ofcc1 (orofacial cleft 1 candidate 1): (TS22, RNA in situ) PMID:19766735
- Col2a1 (collagen, type II, alpha 1): (TS22, RNA in situ) PMID:11230154
- Runx1 (runt related transcription factor 1): (TS22, knock-in reporter) PMID:11731260
- Zfp445 (zinc finger protein 445): (TS22, RNA in situ) PMID:19815519
- Runx2 (runt related transcription factor 2): (TS22, RNA in situ) PMID:11230154
- Sox6 (SRY (sex determining region Y)-box 6): (TS22, RNA in situ) PMID:19815519
- Ihh (Indian hedgehog): (TS22, RNA in situ) PMID:7589793; (TS22, RNA in situ) PMID:19815519
- Fbln1 (fibulin 1): (TS22, RNA in situ) PMID:8850569
- Flnb (filamin, beta): (TS22, knock-in reporter) PMID:17635842

Structure: scapula cartilage condensation
Identifier: EMAPA:18343
Parent terms: is a pectoral-thoracic cartilage condensation; part of thoracic segment skeleton
